# CCAR2 (cell cycle and apoptosis regulator 2) (part 2 of 3)

Organism: Homo sapiens
Source: GTRD 20.06
Method: at least one ChIP-seq meta-cluster of the factor in the promoter, -1000 to +100 bp from the transcription start site

Bound genes, continued:
ENSG00000256566 ENSG00000256632 ENSG00000256646 ENSG00000256861 ENSG00000256950 ENSG00000256966 ENSG00000257065 ENSG00000257155 ENSG00000257355 ENSG00000257379 ENSG00000257390 ENSG00000257433 ENSG00000257488 ENSG00000257489 ENSG00000257512 ENSG00000257800 ENSG00000257808 ENSG00000257839 ENSG00000257878 ENSG00000257921 ENSG00000258017 ENSG00000258086 ENSG00000258101 ENSG00000258168 ENSG00000258186
ENSG00000258256 ENSG00000258282 ENSG00000258285 ENSG00000258325 ENSG00000258404 ENSG00000258446 ENSG00000258457 ENSG00000258467 ENSG00000258474 ENSG00000258529 ENSG00000258539 ENSG00000258653 ENSG00000258655 ENSG00000258658 ENSG00000258665 ENSG00000258704 ENSG00000258744 ENSG00000258790 ENSG00000258881 ENSG00000258897 ENSG00000258901 ENSG00000258924 ENSG00000258934 ENSG00000258957 ENSG00000258999
ENSG00000259051 ENSG00000259054 ENSG00000259060 ENSG00000259088 ENSG00000259121 ENSG00000259130 ENSG00000259132 ENSG00000259164 ENSG00000259217 ENSG00000259251 ENSG00000259347 ENSG00000259349 ENSG00000259409 ENSG00000259424 ENSG00000259467 ENSG00000259522 ENSG00000259579 ENSG00000259595 ENSG00000259641 ENSG00000259687 ENSG00000259738 ENSG00000259827 ENSG00000259867 ENSG00000259943 ENSG00000260000
ENSG00000260018 ENSG00000260101 ENSG00000260156 ENSG00000260170 ENSG00000260209 ENSG00000260213 ENSG00000260223 ENSG00000260249 ENSG00000260274 ENSG00000260281 ENSG00000260282 ENSG00000260342 ENSG00000260395 ENSG00000260404 ENSG00000260498 ENSG00000260526 ENSG00000260537 ENSG00000260608 ENSG00000260669 ENSG00000260678 ENSG00000260729 ENSG00000260735 ENSG00000260806 ENSG00000260874 ENSG00000260905
ENSG00000260927 ENSG00000261002 ENSG00000261029 ENSG00000261067 ENSG00000261071 ENSG00000261202 ENSG00000261242 ENSG00000261348 ENSG00000261423 ENSG00000261427 ENSG00000261471 ENSG00000261485 ENSG00000261514 ENSG00000261553 ENSG00000261574 ENSG00000261645 ENSG00000261691 ENSG00000261717 ENSG00000261725 ENSG00000261832 ENSG00000261882 ENSG00000261884 ENSG00000261886 ENSG00000262001 ENSG00000262099
ENSG00000262294 ENSG00000262352 ENSG00000262420 ENSG00000262481 ENSG00000262633 ENSG00000262651 ENSG00000262660 ENSG00000262728 ENSG00000262801 ENSG00000262879 ENSG00000263020 ENSG00000263063 ENSG00000263212 ENSG00000263307 ENSG00000263370 ENSG00000263585 ENSG00000263809 ENSG00000263963 ENSG00000264187 ENSG00000264300 ENSG00000264488 ENSG00000264538 ENSG00000264545 ENSG00000264575 ENSG00000264630
ENSG00000264772 ENSG00000264914 ENSG00000265028 ENSG00000265342 ENSG00000265451 ENSG00000265758 ENSG00000265799 ENSG00000265818 ENSG00000266202 ENSG00000266501 ENSG00000266904 ENSG00000266955 ENSG00000266997 ENSG00000267001 ENSG00000267002 ENSG00000267022 ENSG00000267059 ENSG00000267084 ENSG00000267120 ENSG00000267140 ENSG00000267144 ENSG00000267148 ENSG00000267174 ENSG00000267191 ENSG00000267228
ENSG00000267261 ENSG00000267265 ENSG00000267278 ENSG00000267280 ENSG00000267314 ENSG00000267385 ENSG00000267395 ENSG00000267396 ENSG00000267446 ENSG00000267475 ENSG00000267477 ENSG00000267530 ENSG00000267552 ENSG00000267598 ENSG00000267618 ENSG00000267653 ENSG00000267658 ENSG00000267676 ENSG00000267699 ENSG00000267740 ENSG00000267986 ENSG00000268061 ENSG00000268133 ENSG00000268173 ENSG00000268186
ENSG00000268364 ENSG00000268744 ENSG00000268750 ENSG00000268784 ENSG00000268858 ENSG00000268870 ENSG00000269026 ENSG00000269038 ENSG00000269145 ENSG00000269476 ENSG00000269514 ENSG00000269590 ENSG00000269749 ENSG00000269921 ENSG00000270136 ENSG00000270332 ENSG00000270344 ENSG00000270354 ENSG00000270435 ENSG00000270562 ENSG00000270604 ENSG00000270673 ENSG00000270761 ENSG00000270775 ENSG00000270781
ENSG00000271040 ENSG00000271119 ENSG00000271361 ENSG00000271380 ENSG00000271443 ENSG00000271741 ENSG00000271849 ENSG00000271853 ENSG00000271888 ENSG00000271991 ENSG00000272081 ENSG00000272086 ENSG00000272146 ENSG00000272162 ENSG00000272172 ENSG00000272192 ENSG00000272205 ENSG00000272259 ENSG00000272273 ENSG00000272282 ENSG00000272407 ENSG00000272459 ENSG00000272523 ENSG00000272617 ENSG00000272645
ENSG00000272662 ENSG00000272663 ENSG00000272721 ENSG00000272752 ENSG00000272762 ENSG00000272869 ENSG00000272888 ENSG00000272921 ENSG00000273015 ENSG00000273066 ENSG00000273106 ENSG00000273154 ENSG00000273155 ENSG00000273171 ENSG00000273184 ENSG00000273249 ENSG00000273259 ENSG00000273269 ENSG00000273272 ENSG00000273297 ENSG00000273345 ENSG00000273432 ENSG00000273654 ENSG00000273674 ENSG00000273724
ENSG00000274259 ENSG00000274269 ENSG00000274322 ENSG00000274430 ENSG00000274605 ENSG00000274637 ENSG00000274760 ENSG00000274934 ENSG00000275161 ENSG00000275198 ENSG00000275294 ENSG00000275361 ENSG00000275406 ENSG00000275645 ENSG00000275646 ENSG00000275784 ENSG00000275944 ENSG00000275981 ENSG00000276087 ENSG00000276089 ENSG00000276388 ENSG00000276470 ENSG00000276680 ENSG00000276763 ENSG00000276784
ENSG00000276991 ENSG00000277072 ENSG00000277108 ENSG00000277324 ENSG00000277524 ENSG00000277602 ENSG00000277764 ENSG00000277830 ENSG00000278013 ENSG00000278050 ENSG00000278144 ENSG00000278217 ENSG00000278400 ENSG00000278863 ENSG00000278952 ENSG00000278953 ENSG00000279035 ENSG00000279063 ENSG00000279066 ENSG00000279100 ENSG00000279114 ENSG00000279135 ENSG00000279140 ENSG00000279198 ENSG00000279205
ENSG00000279253 ENSG00000279257 ENSG00000279283 ENSG00000279306 ENSG00000279322 ENSG00000279407 ENSG00000279423 ENSG00000279430 ENSG00000279613 ENSG00000279641 ENSG00000279663 ENSG00000279689 ENSG00000279691 ENSG00000279692 ENSG00000279713 ENSG00000279799 ENSG00000279859 ENSG00000279861 ENSG00000279865 ENSG00000279879 ENSG00000279884 ENSG00000279901 ENSG00000280022 ENSG00000280032 ENSG00000280050
ENSG00000280057 ENSG00000280129 ENSG00000280151 ENSG00000280161 ENSG00000280163 ENSG00000280177 ENSG00000280193 ENSG00000280233 ENSG00000280240 ENSG00000280247 ENSG00000280264 ENSG00000280266 ENSG00000280331 ENSG00000280340 ENSG00000280367 ENSG00000280400 ENSG00000280423 ENSG00000280426 ENSG00000280440 ENSG00000280671 ENSG00000280734 ENSG00000280893 ENSG00000280987 ENSG00000281010 ENSG00000281126
ENSG00000281159 ENSG00000281311 ENSG00000281501 ENSG00000282278 ENSG00000282501 ENSG00000282682 ENSG00000282836 ENSG00000282870 ENSG00000282988 ENSG00000282996 ENSG00000283142 ENSG00000283143 ENSG00000283186 ENSG00000283299 ENSG00000283352 ENSG00000283563 ENSG00000283580 ENSG00000283627 ENTPD1-AS1 ENTPD3-AS1 ENTPD6 ENTPD8 EOGT EOLA2-DT EP300
EP300-AS1 EP400 EP400P1 EPB41L2 EPB41L4B EPB41L5 EPC1 EPC1-AS1 EPC2 EPCAM EPCIP-AS1 EPDR1 EPG5 EPHA1 EPHA2 EPHB4 EPHX2 EPM2A EPM2A-DT EPM2AIP1 EPN1 EPOP EPOR EPRS1 EPS15
EPS8 EPS8L2 ERAP1 ERAP2 ERBB2 ERBB3 ERBIN ERC1 ERCC1 ERCC3 ERCC4 ERCC5 ERFL ERGIC2 ERGIC3 ERI1 ERI2 ERLEC1 ERLIN1 ERLN ERMAP ERMP1 ERN1 ERN2 ERP29
ERRFI1 ERV3-1 ERVE-5 ERVFRD-1 ERVK3-1 ESAM ESCO1 ESCO2 ESF1 ESPN ESR2 ESRP2 ESRRA ESS2 ESYT1 ESYT3 ETF1 ETFA ETFB ETFBKMT ETFDH ETNK1 ETNK1-DT ETS2 ETV1
ETV2 ETV4 ETV5 EVA1A EVC EVL EWSAT1 EWSR1 EXD1 EXD2 EXD3 EXO1 EXO5 EXOC2 EXOC3L4 EXOC5 EXOC6 EXOC6B EXOC7 EXOC8 EXOG EXOSC1 EXOSC10 EXOSC3 EXOSC4
EXOSC6 EXOSC8 EXOSC9 EXTL2 EXTL3 EYA3 EZR F12 F2 F5 FA2H FAABTP FAAH FAAP20 FAAP24 FABP1 FABP5P3 FADD FADS1 FADS2 FAF1 FAH FAHD1 FAHD2A FAM107B
FAM110A FAM114A1 FAM114A2 FAM117B FAM120A FAM120AOS FAM120B FAM131C FAM133B FAM135A FAM13A FAM149B1 FAM161A FAM162A FAM168A FAM168B FAM185A FAM187A FAM193B FAM199X FAM20A FAM20B FAM216A FAM217B FAM221B
FAM222A FAM222B FAM227A FAM227B FAM228A FAM228B FAM3B FAM3C FAM43B FAM47E FAM76A FAM76B FAM78A FAM91A1 FAN1 FANCD2 FANCG FANCI FANCM FARS2 FASN FASTK FASTKD4 FASTKD5 FAUP4
FAXDC2 FBF1 FBLL1 FBLN1 FBRS FBXL12 FBXL14 FBXL17 FBXL18 FBXL19 FBXL19-AS1 FBXL5 FBXL7 FBXO11 FBXO17 FBXO22 FBXO28 FBXO31 FBXO33 FBXO34 FBXO34-AS1 FBXO36 FBXO38 FBXO42 FBXO5
FBXO6 FBXO9 FBXW11 FBXW7 FBXW8 FCGRT FCHO1 FCHO2 FCHSD2 FCSK FDXACB1 FEM1B FEN1 FER FER1L4 FERMT1 FERMT2 FERMT3 FEZ2 FEZF1 FEZF1-AS1 FGD4 FGD5-AS1 FGD6 FGF14
FGFR1 FGFR4 FGGY FH FHAD1 FHIP1B FHIT FHL1P1 FHL3 FIBP FIG4 FIGN FILIP1L FIP1L1 FIRRE FIRRM FIS1 FITM2 FIZ1 FKBP10 FKBP14 FKBP1A FKBP3 FKBP7 FKBP8
FKBP9 FLCN FLJ30679 FLJ38576 FLOT1 FLRT3 FLT3LG FLVCR2 FLYWCH1 FMC1 FMC1-LUC7L2 FMNL3 FN1 FN3KRP FNBP4 FNDC3A FNDC3B FNDC4 FNDC5 FNTA FNTB FOSB FOSL2 FOXA1 FOXA3
FOXJ1 FOXJ3 FOXK2 FOXM1 FOXN2 FOXN3 FOXP1 FOXP2 FOXRED2 FPGS FPGT FPGT-TNNI3K FRA10AC1 FRAS1 FREM1 FRG1 FRG1-DT FRG1CP FRG1HP FRK FRMD4B FRMD8 FRS2 FRS3 FRYL
FSD1 FSIP1 FST FSTL3 FTCD FTCDNL1 FTL FTO FTSJ3 FUBP1 FUBP3 FUCA1 FUOM FUS FUT5 FUT6 FXN FXR2 FXYD2 FXYD6 FYCO1 FYRD1 FZD1 FZD2 FZD4
FZD5 FZD9 G2E3 G3BP1 G3BP2 GABARAP GABARAPL1 GABBR1 GABPA GABPB1 GABPB2 GABRE GAD1 GADD45A GADD45B GAL3ST1 GALE GALK1 GALK2 GALM GALNS GALNT10 GALNT12 GALNT4 GALT
GAMT GAN GANC GAPDH GAR1 GAR1-DT GARNL3 GARS1 GART GAS2 GAS2L3 GAS5 GAS7 GASK1B GATA1 GATA2 GATA4 GATA6-AS1 GATAD1 GATAD2A GATAD2B GATB GATC GATM GBA1
GBA1LP GBA2 GBE1 GCA GCDH GCG GCHFR GCKR GCLC GCM1 GCNT2 GCNT3 GDE1 GDF15 GDF5 GDF7 GDF9 GDI2 GDPD1 GDPD3 GEMIN4 GEMIN5 GEMIN6 GEMIN7 GET1
GET4 GFER GFI1B GFM1 GFM2 GFOD1 GFPT1 GGA1 GGA2 GGA3 GGACT GGCT GGCTP1 GGH GGNBP2 GGPS1 GGT7 GH1 GHDC GHITM GHRL GID4 GIGYF2 GIHCG GIN1
GINM1 GINS1 GINS4 GIPC1 GIPC2 GIT2 GJB1 GJC3 GLCCI1 GLDC GLI1 GLIPR1L1 GLIS2 GLIS2-AS1 GLMN GLMP GLOD4 GLRA1 GLRX GLRX2 GLRX5 GLT8D2 GLTPD2 GLUD1 GLUD1P2
GLUD1P3 GLUL GLYCTK GMCL1 GMDS GMDS-DT GMFB GMNN GMPPA GMPPB GMPR2 GMPS GNA13 GNAI2 GNAI3 GNAL GNAS GNB1L GNB2 GNB5 GNE GNG3 GNG7 GNL1 GNMT
GNPDA2 GNS GOLGA3 GOLGA4 GOLGA5 GOLGA7 GOLIM4 GOLPH3L GOLT1A GON7 GOPC GORAB GORAB-AS1 GORASP1 GORASP2 GOSR1 GOSR2 GOT1 GOT1-DT GOT2 GP1BB GP6 GPALPP1 GPANK1 GPAT3
GPAT4 GPATCH11 GPATCH3 GPATCH4 GPATCH8 GPBP1L1 GPER1 GPI GPLD1 GPN1 GPN2 GPN3 GPNMB GPR107 GPR108 GPR137 GPR137C GPR162 GPR3 GPR35 GPRC5B GPRC5C GPSM1 GPT GPT2
GPX1 GPX2 GRAMD1A GRB2 GRB7 GREB1 GRHL1 GRIK4 GRIN2A GRK3 GRK3-AS1 GRK4 GRK6 GRM2 GRN GRPEL2 GSAP GSDMD GSE1 GSK3B GSK3B-DT GSN GSPT1 GSR GSTA4
GSTA9P GSTCD GSTK1 GSTO1 GSTO2 GSTZ1 GTF2A2 GTF2B GTF2E1 GTF2F1 GTF2F2 GTF2H1 GTF2H2C GTF2H3 GTF2H4 GTF2IP12 GTF2IRD1 GTF3C2 GTF3C2-AS2 GTF3C3 GTPBP1 GTPBP2 GTPBP3 GTPBP4 GTPBP6
GTPBP8 GTSF1 GUCD1 GUK1 GUSBP2 GUSBP5 GVQW3 GYG1 GYS1 GZF1 H1-10 H1-4 H1-9P H2AC13 H2AC17 H2AC21 H2AC25 H2AC4 H2AC7 H2AX H2AZ1 H2AZ2 H2AZ2-DT H2BC12 H2BC17
H2BC20P H2BC21 H2BC5 H3-3B H3C12 H3C4 H3C9P H4C16 H4C2 H4C3 H4C4 H4C8 H6PD HAAO HACD2 HACL1 HACL2 HADHA HADHB HAGH HAGLR HAL HAPLN1 HAPLN2 HAPSTR1
HARBI1 HARS1 HARS2 HAUS3 HAUS4 HAUS5 HAUS5-DT HAUS6 HAUS8 HBP1 HCFC2 HCG15 HCG18 HCG25 HCG27 HCG9 HCP5 HDAC2 HDAC4 HDAC4-AS1 HDAC5 HDAC6 HDAC7 HDAC8 HDDC2
HDGF HDGFL2 HDHD2 HDIP1 HDLBP HEATR1 HEATR5A HEATR5A-DT HEATR5B HEBP2 HECTD1 HECTD3 HEG1 HELLS HELQ HELZ HEMK1 HEMK2 HEPH HERC1 HERC3 HERC5 HERPUD1 HERPUD2 HERPUD2-AS1
HES1 HEXA HEXA-AS1 HEXB HEXD HEXIM1 HEXIM2 HEXIM2-AS2 HEYL HGSNAT HHEX HIBADH HIBCH HID1 HIF1A HIF1AN HIGD1A HIGD2B HILPDA HILPDA-AS1 HINT2 HINT3 HIP1 HIP1R HIPK1
HIPK1-AS1 HIPK3 HIRA HIRIP3 HISLA HIST1H3B HIVEP1 HJURP HJV HK1 HK2 HLA-A HLA-DMA HLA-K HLA-L HLF HM13 HM13-AS1 HMBOX1 HMCES HMG20A HMG20B HMGA1 HMGA2 HMGB1
HMGB2 HMGB3P22 HMGCR HMGN4 HMGXB3 HMGXB4 HMMR HMSD HNF1A HNF1A-AS1 HNF4A HNMT HNRNPA0 HNRNPA1 HNRNPA2B1 HNRNPA3 HNRNPC HNRNPD HNRNPDL HNRNPF HNRNPH1 HNRNPH3 HNRNPK HNRNPLL HNRNPM
HNRNPR HNRNPU HNRNPUL1 HNRNPUL2 HNRNPUL2-BSCL2 HOMER1 HOMER2 HOOK2 HOXA10-HOXA9 HOXA6 HOXB5 HOXC5 HOXD1 HP HPCAL1 HPD HPF1 HPN HPS1 HPS4 HPS5 HPX HROB HS1BP3-IT1 HS3ST2
HSCB HSD11B1L HSD17B1-AS1 HSD17B11 HSD17B14 HSD17B2 HSD17B4 HSD17B6 HSD17B7 HSD52 HSDL1 HSDL2 HSF2 HSP90AA1 HSP90AB1 HSP90B1 HSPA1A HSPA1B HSPA1L HSPA2 HSPA2-AS1 HSPA4 HSPA5 HSPA6 HSPA8
HSPA9 HSPB1 HSPB7 HSPBAP1 HSPBP1 HSPD1 HSPE1 HSPE1-MOB4 HSPG2 HSPH1 HTD2 HTR1A HTR5A HUS1 HYAL1 HYAL2 HYAL3 HYAL4 HYCC2 HYKK HYOU1 IARS1 IBA57 IBA57-DT IBTK
ICAM1 ICAM4 ICE1 ICE2 ID1 ID2 ID2-AS1 IDE IDH1 IDH1-AS1 IDH2 IDH3B IDNK IDUA IER2 IER3IP1 IER5 IFI35 IFIH1 IFITM3 IFNAR1 IFNGR1 IFRD1 IFRD2 IFT122
IFT172 IFT20 IFT22 IFT38 IFT56 IFT74 IFT74-AS1 IFT80 IFTAP IGBP1P3 IGDCC3 IGF2 IGF2BP1 IGF2BP2 IGF2BP3 IGF2R IGFALS IGFBP1 IGFL4 IGFLR1 IGHMBP2 IGLV1-47 IGLV1-51 IGLV3-32 IGLV4-3
IGLV6-57 IGLV9-49 IGSF11 IGSF23 IK IKBKE IKZF2 IKZF3 IKZF4 IKZF5 IL11RA IL12A IL17RA IL18R1 IL1R1 IL1RAP IL1RN IL20RB IL21R IL23A IL4I1 IL4R IL5 IL5RA IL6R
IL6ST IL6ST-DT ILF2 ILF3 ILF3-DT ILK ILKAP ILRUN IMMP2L IMP4 IMPA1 IMPA2 IMPDH2 INAFM1 INF2 ING1 ING2 ING2-DT ING3 ING4 INHA INHBC INHBE INKA2 INO80
INO80B INO80B-WBP1 INO80C INO80E INPP5B INPP5D INSR INSYN2B INTS1 INTS10 INTS12 INTS13 INTS14 INTS2 INTS4 INTS5 INTS6 INTS6-AS1 INTS7 INTS9 INVS IP6K1 IP6K2 IPMK IPO11
IPO4 IPO8 IPO9 IPO9-AS1 IPPK IQCH IQCH-AS1 IQCK IQGAP2 IQGAP3 IQSEC1 IRAG1-AS1 IRAK4 IRF2 IRF2-DT IRF2BP1 IRF2BPL IRF9 IRGQ IRS1 ISCA2 ISG15 ISG20 ISL2 ISLR2
ISOC2 IST1 ISY1 ISY1-RAB43 ISYNA1 ITCH ITFG1 ITFG2-AS1 ITGA2B ITGA3 ITGA5 ITGA9 ITGA9-AS1 ITGAM ITGAV ITGB1-DT ITGB1BP1 ITGB3BP ITGB4 ITGB5 ITIH4 ITM2B ITM2C ITPA ITPKA
ITPKC ITPR1 ITPR1-DT ITPRIP ITPRIPL2 ITSN2 IWS1 IZUMO4 JADE1 JADE2 JAG1 JAGN1 JARID2 JKAMP JMJD1C JMJD4 JMJD6 JOSD1 JOSD2 JPT1 JPX JRK JUP KANK1 KANK1-AS1
KANK2 KANK3 KANSL1 KANSL1-AS1 KANSL3 KARS1 KAT14 KAT5 KAT6A KAT6B KATNB1 KATNBL1 KAZALD1 KAZALD1-DT KBTBD2 KBTBD3 KBTBD4 KBTBD8 KCNAB1 KCNB1 KCNG3 KCNH1 KCNH2 KCNH4 KCNIP2-AS1
KCNJ11 KCNJ2-AS1 KCNJ4 KCNK12 KCNK7 KCNQ1OT1 KCNQ2 KCTD10 KCTD13 KCTD15 KCTD16 KCTD18 KCTD2 KCTD20 KCTD21-AS1 KCTD3 KCTD5 KCTD7 KCTD8 KCTD9 KDELR1 KDM1A KDM1B KDM3A KDM3B
KDM4A KDM4C KDM4D KDM5A KDM5C KDM5D KDM6B KDM8 KDSR KEAP1 KHDC4 KHK KHNYN KIAA0319 KIAA0319L KIAA0513 KIAA0753 KIAA1191 KIAA1217 KIAA1328 KIAA1586 KIAA1671 KIAA2013 KIF12 KIF13A
KIF14 KIF16B KIF1A KIF1B KIF20B KIF21A KIF21B KIF22 KIF27 KIF2A KIF2C KIF3B KIF9 KIFBP KIFC1 KIFC2 KIFC3 KIN KIZ KLC4 KLF16 KLF6 KLHDC10 KLHDC2 KLHDC3
KLHDC4 KLHDC7A KLHDC8B KLHDC9 KLHL11 KLHL12 KLHL17 KLHL18 KLHL20 KLHL21 KLHL22 KLHL26 KLHL27 KLHL28 KLHL36 KLHL5 KLK2 KLLN KLRG1 KMT2A KMT2B KMT2C KMT2E KMT5A KMT5B
KMT5C KNL1 KNOP1 KNSTRN KNTC1 KPNA1 KPNA2 KPNA6 KPNA7 KPNB1 KPNB1-DT KPTN KRABD2 KRABD3 KRAS KRCC1 KRIT1 KRR1 KRT20 KRT7 KRT7-AS KRT8 KRTAP5-5 KRTCAP2 KRTDAP
KSR1 KYAT3 KYNU L2HGDH L3HYPDH L3MBTL1 L3MBTL2 LACTB LACTB2-AS1 LAMA3 LAMB2 LAMC3 LAMP1 LAMTOR1 LAMTOR2 LAMTOR3 LAMTOR4 LAMTOR5 LAMTOR5-AS1 LANCL1 LANCL2 LAPTM4A LARGE1 LARGE1-AS1 LARP1B
LARP4 LARP7 LARS1 LARS2 LAS1L LASP1 LATS1 LBHD1 LCA5L LCDR LCK LCMT2 LCN12 LCN8 LCORL LDAH LDHA LDHBP1 LDLRAD4 LEFTY1 LEKR1 LEMD1 LEMD3 LENG9 LEPR
LEPROT LEPROTL1 LETM1 LETM2 LGALS3BP LGALS8 LGALSL LGI4 LGR5 LGR6 LHFPL2 LHFPL5 LHX9 LIG1 LIG4 LIMCH1 LIMK2 LIMS1 LIMS2 LIN28B LIN28B-AS1 LIN37 LIN54 LIN7A LIN7B
LINC00229 LINC00240 LINC00242 LINC00327 LINC00339 LINC00467 LINC00523 LINC00607 LINC00641 LINC00652 LINC00654 LINC00667 LINC00680 LINC00853 LINC00886 LINC00910 LINC00933 LINC00958 LINC00964 LINC01011 LINC01089 LINC01091 LINC01101 LINC01124 LINC01128
LINC01132 LINC01134 LINC01140 LINC01143 LINC01144 LINC01149 LINC01169 LINC01191 LINC01227 LINC01229 LINC01270 LINC01273 LINC01287 LINC01291 LINC01293 LINC01315 LINC01322 LINC01348 LINC01366 LINC01399 LINC01409 LINC01426 LINC01431 LINC01484 LINC01511
LINC01547 LINC01569 LINC01572 LINC01623 LINC01635 LINC01671 LINC01703 LINC01730 LINC01756 LINC01767 LINC01775 LINC01780 LINC01820 LINC01843 LINC01844 LINC01849 LINC01876 LINC01960 LINC01963 LINC01990 LINC02008 LINC02166 LINC02168 LINC02251 LINC02280
LINC02288 LINC02321 LINC02323 LINC02352 LINC02356 LINC02372 LINC02418 LINC02432 LINC02453 LINC02458 LINC02525 LINC02542 LINC02569 LINC02590 LINC02615 LINC02684 LINC02739 LINC02749 LINC02772 LINC02777 LINC02800 LINC02851 LINC02971 LINC02980 LINC02983
LINC02985 LINC03009 LINC03021 LINC03048 LINC03065 LINGO1 LINS1 LIPC LIPT1 LIPT2 LIPT2-AS1 LITAF LIX1L-AS1 LLGL2 LLPH LLPH-DT LMAN2 LMAN2L LMBR1 LMBR1L LMBRD1 LMCD1 LMF1 LMLN LMNA
LMNB2 LMNTD2 LMO1 LMO7 LMTK2 LNC-LBCS LNCMB1 LNP1 LNPEP LOC100128362 LOC100130357 LOC100130612 LOC100131496 LOC100287792 LOC100288637 LOC100505985 LOC100506235 LOC100507250 LOC100652758 LOC100996437 LOC100996660 LOC101926948 LOC101927344 LOC101927687 LOC101927702
LOC101927822 LOC101928053 LOC101928450 LOC101928844 LOC101929270 LOC101929408 LOC101929566 LOC101929657 LOC101929698 LOC102723324 LOC102723834 LOC102723971 LOC102724087 LOC105274304 LOC105369167 LOC105370061 LOC105370460 LOC105370532 LOC105370777 LOC105370829 LOC105371240 LOC105371824 LOC105371956 LOC105372480 LOC105372705
LOC105372710 LOC105372988 LOC105373496 LOC105375523 LOC105377329 LOC105379327 LOC107984851 LOC107984948 LOC107985532 LOC107986277 LOC122526780 LOC124900193 LOC124900217 LOC124900230 LOC124900256 LOC124900275 LOC124900322 LOC124900339 LOC124900430 LOC124900527 LOC124900531 LOC124901355 LOC124901405 LOC124902453 LOC124902860
LOC124903026 LOC124903031 LOC124903567 LOC124903629 LOC124904039 LOC124904048 LOC124904072 LOC124904154 LOC124904542 LOC124904695 LOC124904890 LOC124905119 LOC124905170 LOC124906346 LOC124907725 LOC127814295 LOC284788 LOC285638 LOC388282 LOC730098 LOC730668 LOH12CR2 LONP1 LONP2 LOX
LOXL4 LPAR6 LPCAT3 LPGAT1-AS1 LPIN2 LPIN3 LPXN LRATD2 LRBA LRCH4 LRG1 LRGUK LRIF1 LRIG1 LRIG2 LRIG3 LRIG3-DT LRMDA LRP1 LRP10 LRP12 LRP2BP LRP3 LRP4 LRP4-AS1
LRP6 LRPPRC LRR1 LRRC1 LRRC23 LRRC27 LRRC28 LRRC37A3 LRRC37A5P LRRC37B LRRC40 LRRC46 LRRC47 LRRC49 LRRC4C LRRC58 LRRC59 LRRC71 LRRC74B LRRC8B LRRD1 LRRFIP1 LRRFIP2 LRRIQ3 LRRN4
LRRTM3 LRSAM1 LRWD1 LSAMP LSG1 LSM14B LSM2 LSM5 LSM6 LTA4H LTAP1 LTBP1 LTBP3 LTBP4 LTBR LTO1 LTV1 LUC7L2 LUCAT1 LURAP1L LYL1 LYPD5 LYPD6 LYPLA2 LYPLAL1
LYPLAL1-DT LYRM1 LYRM4 LYRM9 LYST LYZ LZIC LZTFL1 LZTR1 LZTS2 LZTS3 M6PR MAB21L3 MACO1 MACROD1 MACROD2 MAD2L1BP MAD2L2 MADCAM1 MAEA MAEL MAF MAF1 MAFA MAFB
MAFK MAFTRR MAGEB1 MAGEB2 MAGI1 MAGI2 MAGI2-AS3 MAHAC MAIP1 MALAT1 MALT1 MALT1-AS1 MAML3 MAN1A2 MAN2A1 MAN2C1 MANBAL MANEALP1 MANSC1 MAOA MAP1LC3B MAP2 MAP2K2 MAP2K5 MAP2K5-DT
MAP2K6 MAP2K7 MAP3K11 MAP3K12 MAP3K13 MAP3K19 MAP3K3 MAP3K7 MAP3K8 MAP3K9 MAP3K9-DT MAP4 MAP4K2 MAP4K3 MAP4K3-DT MAP4K4 MAP7 MAPDA MAPK1 MAPK14 MAPK1IP1L MAPK6 MAPK6-DT MAPK7 MAPKAPK3
MAPRE1 MAPRE2 MAPT MARCHF10 MARCHF2 MARCHF4 MARCHF5 MARCHF6 MARCHF7 MARCHF9 MARF1 MARK2 MARK4 MARS1 MARVELD3 MASCRNA MASP2 MAST2 MASTL MAT2A MAT2B MATCAP1 MATCAP2 MATN1 MAVS
MAX MAZ MB MBD1 MBD2 MBD3 MBD3L1 MBD4 MBD5 MBD6 MBIP MBLAC1 MBLAC2 MBNL1 MBOAT2 MBOAT7 MBTD1 MBTPS1 MBTPS2 MC3R MCAT MCC MCCC1 MCEE MCF2L
MCFD2 MCM3AP MCM4 MCM5 MCM7 MCM9 MCMBP MCOLN1 MCPH1 MCPH1-DT MCRIP1 MCRIP2 MCRS1 MCTS2 MDC1 MDH1 MDH2 MDM4 MDN1 MDP1 MEA1 MECR MED1 MED10 MED12L
MED13 MED13L MED15 MED16 MED18 MED23 MED24 MED26 MED27 MED28 MED28-DT MED31 MED4 MED6 MED8 MED9 MEF2A MEF2D MEIOC MEIS1 MEIS2 MELK MELTF MEMO1 MEN1
MEPCE MERTK MET METAP1 METAP1D METAP2 Metazoa_SRP METTL1 METTL14 METTL14-DT METTL15 METTL16 METTL17 METTL18 METTL21A METTL23 METTL25 METTL26 METTL2A METTL2B METTL4 METTL5 METTL6 METTL8 METTL9
MEX3C MFAP3 MFF MFF-DT MFGE8 MFN1 MFN2 MFNG MFSD11 MFSD12 MFSD8 MGA MGAT1 MGAT4A MGAT5 MGME1 MGRN1 MGST1 MGST2 MGST3 MIA2 MIA2-AS1 MIA3 MIAT MIATNB
MICA MICAL3 MICB MICOS10 MICOS10-DT MICOS13 MICU1 MICU2 MIDEAS MIDN MIEF1 MIER1 MIER2 MIF4GD MIF4GD-DT MIGA2 MINCR MINDY3 MINK1 MIPEP MIPEPP3 MIPOL1 MIR1-1HG MIR100HG MIR101-2
MIR1205 MIR1207 MIR1289-1 MIR1302-3 MIR133A1HG MIR145 MIR153-1 MIR1538 MIR17HG MIR1915 MIR193B MIR193BHG MIR2113HG MIR22HG MIR3124 MIR3142HG MIR3143 MIR3163 MIR3178 MIR3180-4 MIR3181 MIR3189 MIR320A MIR3678 MIR3684
MIR375 MIR3912 MIR3913-1 MIR3928 MIR3976HG MIR4258 MIR4429 MIR4437 MIR4470 MIR4503 MIR4512 MIR4515 MIR451B MIR4521 MIR4522 MIR4525 MIR4530 MIR4638 MIR4672 MIR4673 MIR4718 MIR4726 MIR4727 MIR4733 MIR4734
MIR5087 MIR5091 MIR5188 MIR548AL MIR548AW MIR548H2 MIR549A MIR5588 MIR5696 MIR5707 MIR5708 MIR574 MIR6068 MIR616 MIR618 MIR638 MIR6508 MIR6771 MIR6790 MIR6815 MIR6853 MIR6864 MIR7-3 MIR7-3HG MIR759
MIR933 MIR99AHG MIRLET7I MIRLET7IHG MIS12 MIS18BP1 MISFA MISO1 MISP3 MITD1 MIX23 MKKS MKLN1 MKLN1-AS MKRN1 MKRN2 MKRN3 MKS1 MLEC MLF2 MLH1 MLLT10 MLLT6 MLPH MLST8
MLYCD MMACHC MMADHC MMEL1-AS1 MMP11 MMP14 MMP15 MMP24OS MMS22L MNAT1 MNMIP1 MNS1 MNT MOB1A MOB3A MOB4 MOCS3 MOGAT1 MOGAT2 MOK MON1A MON1B MORC3 MORF4L2 MORN1
MORN2 MORN4 MOSMO MOSPD3 MOV10 MOV10L1 MPC2 MPDU1-AS1 MPG MPHOSPH10 MPHOSPH6 MPIG6B MPLKIP MPND MPPE1 MPRIP MPST MPV17 MPZ MPZL1 MPZL2 MPZL3 MRE11 MREG MRFAP1
MRM1 MRM3 MRNIP MRNIP-DT MROCKI MROH1 MROH8 MRPL1 MRPL10 MRPL11 MRPL12 MRPL13 MRPL15 MRPL16 MRPL18 MRPL19 MRPL2 MRPL21 MRPL22 MRPL24 MRPL27 MRPL28 MRPL30 MRPL32 MRPL34
MRPL35 MRPL38 MRPL39 MRPL4 MRPL40 MRPL44 MRPL45 MRPL46 MRPL47 MRPL48 MRPL52 MRPL54 MRPL57 MRPL58 MRPL9 MRPS10 MRPS11 MRPS12 MRPS14 MRPS15 MRPS17 MRPS18A MRPS18C MRPS21 MRPS22
MRPS23 MRPS26 MRPS28 MRPS30 MRPS30-DT MRPS31 MRPS31P5 MRPS33 MRPS34 MRPS35 MRPS5 MRPS7 MRS2 MRTFA MRTFB MSANTD2 MSANTD2-AS1 MSANTD3 MSH2 MSH3 MSH5 MSH5-SAPCD1 MSI2 MSL1 MSL2
MSMP MST1 MST1L MSTO1 MT-ATP6 MT-CO1 MT-CO3 MT-ND1 MT-ND3 MT-ND4 MT-ND4L MT-RNR1 MT-RNR2 MT-TA MT-TC MT-TE MT-TF MT-TL1 MT-TN MT-TQ MT-TR MT-TT MT-TV MT-TW MT-TY
MT1F MT1X MT2A MTA2 MTA3 MTAP MTARC1 MTBP MTCH2 MTCL2 MTCO3P12 MTDH MTERF1 MTERF3 MTERF4 MTF1 MTF2 MTFR1 MTFR1L MTFR2 MTG2 MTHFD1L MTHFD2 MTHFD2L MTHFS
MTHFSD MTIF2 MTIF3 MTLN MTMR10 MTMR12 MTMR14 MTMR2 MTMR4 MTMR9 MTND5P11 MTND6P4 MTOR MTPN MTR MTRES1 MTREX MTRF1L MTSS1 MTTP MTX1 MTX3 MUC1 MUC22 MUL1
MUS81 MVB12A MVD MVK MVP MXD1 MXI1 MXRA7 MXRA8 MYADM MYBBP1A MYBPHL MYC MYCBP2 MYCBPAP MYEF2 MYG1 MYH9 MYH9-DT MYL11 MYL12A MYL6 MYL6B MYL6B-AS1 MYLIP
MYLK MYNN MYO15B MYO18A MYO19 MYO1B MYO1B-AS1 MYO3B-AS1 MYO9A MYO9B MYOF MYORG MYPOP MZF1 MZT1 MZT2A MZT2B N4BP1 N4BP2 N4BP2L1 NAA11 NAA15 NAA20 NAA25 NAA35
NAA38 NAA40 NAA50 NAA60 NAA80 NAB1 NABP1 NABP2 NACA NADK2 NAE1 NAGK NAGPA-AS1 NAIF1 NANOS1 NANOS3 NANP NANS NAP1L1 NAPA NAPB NAPEPLD NAPG NARF NARF-AS2
NARS1 NARS2 NASP NAT10 NAT9 NAV2 NBAS NBEAL1 NBN NBPF1 NBPF11 NBPF3 NBR1 NBR2 NCAM1 NCAM1-AS2 NCAPD3 NCBP1 NCBP2 NCBP2AS2 NCBP3 NCDN NCEH1 NCK1 NCK1-DT
NCKAP1 NCKIPSD NCLN NCOA3 NCOA4 NCOA5 NCOA7 NCOR1 NCOR2 NCSTN NDC1 NDC80 NDE1 NDFIP2 NDFIP2-AS1 NDRG1 NDRG2 NDRG3 NDUFA10 NDUFA11 NDUFA12 NDUFA2 NDUFA3 NDUFA5 NDUFA6
NDUFA6-DT NDUFAF1 NDUFAF3 NDUFAF4 NDUFAF5 NDUFAF6 NDUFAF7 NDUFAF8 NDUFB1 NDUFB10 NDUFB3 NDUFB5 NDUFB6 NDUFB7 NDUFB8 NDUFB9 NDUFC1 NDUFC2 NDUFC2-KCTD14 NDUFS1 NDUFS2 NDUFS3 NDUFS4 NDUFS5 NDUFS7
NDUFV1 NDUFV1-DT NEAT1 NEBL NECAP1 NECAP2 NECTIN2 NEDD1 NEDD4 NEDD4L NEDD8 NEDD8-MDP1 NEDD9 NEIL1 NEK1 NEK11 NEK2 NEK2-DT NEK4 NEK5 NEK8 NELFA NELFB NELFCD NELFE
NEMF NEMP2 NEMP2-DT NES NET1 NETO2 NEU1 NEU3 NEU4 NEURL2 NEURL4 NF1 NFAT5 NFATC4 NFE2 NFE2L1 NFE2L1-DT NFE2L2 NFIA NFIA-AS2 NFIB NFIC NFIX NFKB1 NFKB2
NFKBIA NFKBID NFKBIL1 NFX1 NFXL1 NFYA NFYB NFYC NGDN NGEF NGLY1 NHEJ1 NHERF2 NHLRC1 NHLRC2 NHLRC3 NHP2 NHSL1 NIBAN2 NICOL1 NIF3L1 NIFK-AS1 NINJ1 NIP7 NIPA1
NIPAL3 NIPBL NIPSNAP1 NIPSNAP2 NIT1 NIT2 NKAIN1 NKAIN4 NKAP NKAPD1 NKAPP1 NKD1 NKIRAS1 NKIRAS2 NKX3-2 NLE1 NLGN2 NLRC4 NLRX1 NMB NMBR NME1 NME1-NME2 NME2 NME9
NMNAT1 NMT1 NMUR1 NOA1 NOAZFP NOB1 NOC3L NOC4L NOL10 NOL11 NOL12 NOL3 NOL4L NOL7 NOL8 NOL9 NOLC1 NOP10 NOP16 NOP56 NOP9 NORAD NOS1AP NOS3 NOSIP
NOTUM NOVA1 NOVA1-DT NOXA1 NOXO1 NPAS1 NPAS2 NPAT NPC1L1 NPC2 NPHP1 NPHS1 NPLOC4 NPM1 NPM3 NPNT NPPA-AS1 NPR3 NPTN NQO1 NQO1-DT NQO2 NQO2-AS1 NR0B2 NR1H2
NR1H3 NR1I3 NR2C1 NR2C2 NR2C2AP NR2F1 NR2F1-AS1 NR2F6 NR6A1 NRAS NRBP1 NRDC NRDE2 NREP NRIP1 NRL NRM NRN1L NRP1 NRSN2 NRSN2-AS1 NRTN NSA2 NSFL1C NSG2
NSL1 NSMCE2 NSMCE4A NSUN2 NSUN3 NSUN4 NSUN5 NSUN6 NT5C NT5C3A NT5C3B NTAN1 NTM NTPCR NUBPL NUCKS1 NUCLEOLIN NUDCD1 NUDCD2 NUDT13 NUDT16 NUDT16-DT NUDT17 NUDT19 NUDT3
NUDT4 NUDT5 NUDT6 NUDT9 NUF2 NUFIP1 NUFIP2 NUMBL NUP107 NUP133 NUP153 NUP155 NUP160 NUP188 NUP205 NUP214 NUP35 NUP43 NUP54 NUP58 NUP62 NUP85 NUP93 NUP93-DT NUS1
NUTF2 NUTM1 NVL NXF1 NXN NXT1 NYAP1 NYNRIN OAF OARD1 OAS3 OAZ3 OBSL1 OCRL ODAD1 ODAD3 ODAD4 ODAM ODF2 ODR4 OGA OGDH OGDHL OGFOD2 OGFOD3
OGFR OGFR-AS1 OGT OLA1 OLFM1 OLMALINC OMA1 OPA1 OPN3 OPTN OR7E14P OR8G3 ORC1 ORC2 ORC4 ORC5 ORMDL1 ORMDL2 ORMDL3 OSBP2 OSBPL10 OSBPL11 OSBPL3 OSBPL6 OSBPL8
